GO term: replication fork processing
Species: Aspergillus nidulans FGSC A4
Database: Gene Ontology annotations
Description: The process in which a DNA replication fork that has stalled is restored to a functional state and replication is restarted. The stalling may be due to DNA damage, DNA secondary structure, bound proteins, dNTP shortage, or other causes.
Identifier: GO:0031297
Synonyms: collapsed replication fork processing; recovery from replication fork arrest; recovery from replication fork stalling
Parent terms: is a DNA-templated DNA replication maintenance of fidelity
Child terms with annotated genes: replication fork reversal (3); stalled replication fork localization to nuclear periphery (2); mitotic recombination-dependent replication fork processing (2)
Aspect: biological process
Evidence codes: IBA biological aspect of ancestor; IEA electronic annotation

Genes annotated directly (1):
- ANIA_06261 (uncharacterized protein): involved in, IBA; IEA

Genes annotated directly: involved in, IEA (4):
ANIA_03619, ANIA_06977, bimG, mus81

Genes annotated directly: involved in, IBA (4):
- ANIA_00598 (CENP-S family protein)
- ANIA_06878 (uncharacterized protein)
- ANIA_04752 (uncharacterized protein)
- ANIA_00957 (uncharacterized protein)

Further genes annotated to more specific terms (4):
- pif1
- rad5
- ANIA_03653 (bifunctional ATP-dependent DNA helicase/ssDNA endodeoxyribonuclease DNA2)
- ANIA_01237 (recombinase RAD51)
